Organism: Drosophila melanogaster
Source: FlyBase phenotype annotations (phenotypic class, or the anatomical structure affected)

Genes whose perturbation gives this phenotype (9):
- Adf1 (Adh transcription factor 1): Adf1<01349> PMID:16547170
- lola (longitudinals lacking): lola<c46> (somatic clone, third instar larval stage) PMID:24290980
- mir-9a (mir-9a stem loop): mir-9a<J22> (ectopic) PMID:17015424; mir-9a<E39> (ectopic) PMID:17015424
- pnr (pannier): pnr<VX6> (somatic clone, third instar larval stage) PMID:24290980
- prel (preli-like): prel<1> (third instar larval stage) PMID:28209644
- sens (senseless): sens<E58> PMID:16547170
- sna (snail): sna<18> PMID:16547170
- ttk (tramtrack): ttk<03A> PMID:16547170
- wor (worniu): wor<1> PMID:16547170

Phenotype: abdominal dorsal multidendritic neuron ddaE
Larval ddaE neuron with its soma in an abdominal segment. Some of these are remodeled into (short-lived) adult ddaE neurons during metamorphosis, neurons in posterior segments degenerate prior to eclosion (Shimono et al., 2009).
Identifier: FBbt:00002418
Parent terms: is a larval dorsal multidendritic neuron ddaE; is a abdominal dorsal multidendritic neuron
